Gene list: pyrimidine nucleoside monophosphate metabolic process
Species: Homo sapiens
Database: Harmonizome dataset GO Biological Process Annotations 2015
Description: The chemical reactions and pathways involving pyrimidine nucleoside monophosphate, a compound consisting of a pyrimidine base linked to a ribose or deoxyribose sugar esterified with phosphate on the sugar. (Gene Ontology, GO_0009129)
Link: http://amigo.geneontology.org/amigo/term/GO:0009129
Set type: biological process

Genes (14):
- CAD (carbamoyl-phosphate synthetase 2, aspartate transcarbamylase, and dihydroorotase)
- CMPK1 (cytidine/uridine monophosphate kinase 1)
- DHODH (dihydroorotate dehydrogenase (quinone))
- DPYD (dihydropyrimidine dehydrogenase)
- DUT (deoxyuridine triphosphatase)
- NT5M (5',3'-nucleotidase, mitochondrial)
- TYMS (thymidylate synthetase)
- UCK1 (uridine-cytidine kinase 1)
- UCK2 (uridine-cytidine kinase 2)
- UCKL1 (uridine-cytidine kinase 1 like 1)
- UMPS (uridine monophosphate synthetase)
- UPP1 (uridine phosphorylase 1)
- UPP2 (uridine phosphorylase 2)
- UPRT (uracil phosphoribosyltransferase homolog)
